GO term: memory T cell extravasation
Species: Sus scrofa
Database: Gene Ontology annotations
Description: The migration of a memory T cell from the blood vessels into the surrounding tissue. A memory T cell is a distinctly differentiated long-lived T cell that has the phenotype CD45RO-positive and CD127-positive.
Identifier: GO:0035683
Synonyms: memory T-cell extravasation
Parent terms: is a T cell extravasation
Aspect: biological process
Evidence codes: IEA electronic annotation

Genes annotated directly (2):
- F11R (F11 receptor): involved in, IEA
- ITGAL (integrin subunit alpha L): involved in, IEA
